Relations of Homo sapiens SLC9A3 in MSigDB transcription factor motif sets, through Pathway Commons

SLC9A3 has its expression controlled by EGR1; EGR2; EGR3; ESRRA; HNF4A.